Organism: Homo sapiens
Source: ChEA3 tissue library, lung
Content: genes co-expressed with the factor in samples of this tissue

Co-expressed genes (300):
PPP1R1B, SOX10, OXGR1, OR7E156P, EPHB3, CLDN10, PRR27, NPY1R, SPTSSB, CLPSL1, RP11-276H19.4, FOXC1, PRELID3BP4, PPP1R1A, AQP5, FDCSP, PRLR, CES5AP1, CREB3L4, ROPN1B, ROPN1, TTYH1, GLP1R, SFRP1, VTCN1,
TDRD5, CALML5, KRTAP21-1, GRHL1, GLYR1, FAM3D, OTX1, C6orf141, HOXC12, KCNN4, BARX2, KCNS1, ELF5, UBN1, NDRG2, LMO4, SLC12A2, BNIP3P33, CD24, OR7E140P, KRT33A, ERBB3, ALDH9A1, PADI2, RGL2,
DTNB, GABRR1, DZIP1, PHB1P4, ODAM, HOXC13, ELAPOR1, MELTF, AP000344.4, SLC4A11, SLC5A8, SLC14A1, CHRM3, RP11-666A20.3, VSIG10L, TLX1, CRISPLD1, NET1, KRT23, EHF, PAIP1, PROM1, DSC2, CD164, NPY5R,
IL17RC, FAIM2, DDR1, OR7E149P, SPDEF, BASP1P1, DSP, PALMD, CRACR2B, COL9A3, OR7E110P, ZPLD1, MIA, ALDH3B2, OR7E155P, GSTA3, ITGA6, SELENOV, TMEM123, SMTNL2, IL17RD, ATP6V0A4, OR2B8, MTMR12, PPM1L,
PABPC1L2B, SYT7, SLC5A1, OR7E115P, LHFPL1, CMTR1, VANGL2, CEACAM1, BEND7, QPCT, GNAS, RTN4RL1, EPCAM, HEBP2, ATL2, CSN2, FZD7, GALNT13, ZIC1, CHRM1, ARFGAP3, EIF2A, PLEKHB1, S100B, ZNF679,
CILK1, TOMM20, ZIC4, PERP, IL17RE, PTK7, KRTAP5-10, HIP1R, TMTC4, NMRAL1, SERTAD4, HOXC11, PIAS3, RASGEF1C, PDCD4, RP11-674E16.1, GMDS, HMGB3P24, ATP1A1, GJB6, ITGA9, S100A1, ST8SIA2, RXRB, PRKD3,
GDPD5, AP000350.8, SOX13, KB-1269D1.8, CLSTN1, VPS52, COMMD2, MIA-RAB4B, ATF6B, TRIL, RP11-574M7.2, MANSC1, OGFRL1, MPZL1, RAVER2, DDAH2, MIMS2, DNAJA3, NECTIN4, SIRAL2, PABPC1, AJAP1, RP11-640I15.2, ATAT1, EHMT2,
RP11-459D22.1, ELOCP28, KCNK5, PTH2R, RPS29P2, SERP1, TRAF4, ARMCX2, SHISA3, SLC26A2, AMOT, EPHA7, TMEM132A, PPY2P, CCDC160, RP11-439I14.1, PRSS8, PDIA2, DNER, TMPRSS5, EPHB4, RP1-152L7.5, ROGDI, DIRAS1, TMEM8B,
SLC39A7, RGS7BP, BAG6, CHD3, CTD-3116E22.6, AC254560.1, SMARCD2, GNG7, OR13E1P, CT83, WWP2, MBOAT1, CLDN8, RP11-295D4.7, MTCH1, C6orf89, AC024937.6, HMGCS1, RPS6, SMAP1, OR7E136P, RPS10, GBA2, ANKRD18EP, MSH5-SAPCD1,
PDE9A, ASPNAT, ETV6, ST3GAL4, PSME4, OR5G3, UTP20, REPS1, ZKSCAN8, PATZ1, BMI1, SMO, ILRUN, PACSIN1, PCDHB10, SLC4A3, ZBTB5, KRT6B, ASIC1, AC072052.7, RPS7, BRPF3, SEPHS1, SH3BP4, PHF10,
STK38L, AC019185.2, ZKSCAN1, PLCH1, ALDH5A1, CDK2AP1, GMPS, PRP4K, MMUT, CCHCR1, PBX2, CHDH, TMEM200C, ALG1, ATP9A, PTTG1IP, SLC25A35, TGIF2, HRCT1, DHTKD1, TNFRSF19, SOSTDC1, LRRC75B, TEAD3, MNMIP1,
DSCR8, COX5BP6, SKIC2, ZBTB12, CYTH2, RANBP9, KCNAB1, NKX6-3, AMIGO1, DBNDD1, WAC, DEPTOR, ACSS3, TBC1D4, NFIX, RP11-803B1.2, RGP1, OBP2B, RPL12P25, ADCY6, ARHGEF37, NLGN4X, RP11-258C19.4, VSTM5, RP11-347H15.2

Transcription factor: SOX8 (SRY-box transcription factor 8)
